Phenotype: normal gamma-tubulin complex assembly
Species: Schizosaccharomyces pombe
Database: PomBase single-locus phenotype annotations
Description: A cellular process phenotype observed in the vegetative growth phase of the life cycle in which gamma-tubulin complex assembly is normal (i.e. indistinguishable from wild type).
Identifier: FYPO:0002826
Synonyms: normal gamma-tubulin complex assembly during vegetative growth
Parent terms: is a normal protein complex assembly during vegetative growth

Genes whose perturbation gives this phenotype (3):
- alp16 (gamma tubulin complex GCP6 subunit Alp16): alp16delta (deletion, Electrophoretic mobility shift assay data) PMID:12134075
- mto1 (gamma tubulin complex linker Mto1): mto1delta (deletion, microscopy) PMID:21444751
- mzt1 (putative mitotic spindle organizing protein Mzt1): mzt1-T27W (amino_acid_mutation, Not assayed or wild type, Western blot assay) PMID:23885124; mzt1-D24Q (amino_acid_mutation, Not assayed or wild type, Western blot assay) PMID:23885124
